# positive regulation of protein secretion (GO:0050714)

Organism: Caenorhabditis elegans
Source: WormEnrichr library GO Biological Process GeneRIF Predicted zscore
Set type: genes predicted for the term from their co-expression with genes already linked to it

Genes (200):
abts-3 ace-2 acy-3 aex-3 apa-2 atgp-1 B0198.3 bam-2 bug-1 C26D10.6 C34F6.10 camt-1 cdh-1 cfi-1 che-3 ckr-2 cla-1 cpna-5 ctbp-1 daf-19 daf-4 daf-5 daf-8 ddr-1 ddr-2
dep-1 dgk-1 dgk-3 dgk-5 dip-2 dlk-1 dmsr-8 dnbp-1 dyn-1 dys-1 egl-10 egl-19 egl-2 egl-44 egl-8 exc-5 exc-7 F07C6.4 F10E7.9 F10G8.8 F25F8.1 F26F12.3 F28C1.3 F28E10.1 F32B5.7
F33G12.6 fln-2 fmil-1 frm-3 frm-7 gap-1 gbb-1 gcy-22 gfrl-1 gpa-7 gpcp-1 grk-2 H10E21.5 H11E01.3 hda-4 hif-1 hlb-1 ida-1 ilcr-1 inx-1 inx-10 jac-1 jip-1 jnk-1 jph-1
K02A6.3 K05F1.6 K09F5.6 kcc-2 kin-1 kin-29 klc-2 klp-4 kpc-1 lad-2 lev-10 lfi-1 lgc-39 lin-14 lin-17 lin-2 lin-59 lrch-1 lrk-1 madd-2 magi-1 mapk-15 marc-5 max-1 mca-3
mgl-2 mig-38 mig-39 miz-1 mlk-1 mnk-1 mpz-1 mrp-1 nca-2 ncr-1 nep-11 nep-2 nep-21 nhr-119 nhr-88 nhx-4 nkb-1 nlr-1 nrx-1 olrn-1 pac-1 par-1 pde-4 pde-6 pitp-1
plc-1 plx-1 plx-2 pry-1 ptp-1 ptp-3 qui-1 rbc-1 rbf-1 rga-9 rgs-6 rhgf-1 rig-3 rig-6 rimb-1 rpi-2 rpm-1 rpy-1 rsf-1 sad-1 shn-1 slo-1 slo-2 sma-9 spc-1
spv-1 sup-37 syd-1 syg-1 T04C9.1 T13H5.1 T23F2.2 T28D6.4 tax-6 toe-4 tol-1 tpa-1 trk-1 tub-2 twk-2 unc-10 unc-103 unc-104 unc-13 unc-14 unc-16 unc-2 unc-32 unc-33 unc-36
unc-44 unc-49 unc-53 unc-64 unc-68 unc-70 unc-73 unc-79 unc-80 unc-83 unc-9 vhp-1 vps-50 W03G11.4 W06H8.6 wdfy-3 wdr-62 Y39G10AR.11 Y43F8C.3 Y54G2A.26 Y64G10A.7 zag-1 zfh-2 zfp-1 zoo-1
